# USP47

Organism: Homo sapiens
Source: miEAA, miRTarBase mature

microRNAs (20):
hsa-let-7b-5p, hsa-miR-34a-5p, hsa-miR-204-5p, hsa-miR-8066, hsa-miR-4711-5p, hsa-miR-202-3p, hsa-miR-218-5p, hsa-let-7g-5p, hsa-let-7f-5p, hsa-miR-98-5p, hsa-miR-124-3p, hsa-let-7d-5p, hsa-let-7i-5p, hsa-let-7a-5p, hsa-let-7c-5p, hsa-miR-4458, hsa-let-7e-5p, hsa-miR-21-5p, hsa-miR-7112-3p, hsa-miR-4500
